Organism: Drosophila melanogaster
Source: Gene Ontology annotations
Aspect: biological process
Evidence codes: IMP mutant phenotype

Genes annotated directly (1):
- dar1 (dendritic arbor reduction 1): involved in, IMP PMID:26490864

GO term: positive regulation of dendrite extension
Any process that activates or increases the frequency, rate or extent of dendrite extension.
Identifier: GO:1903861
Synonyms: up regulation of dendrite extension; up-regulation of dendrite extension; upregulation of dendrite extension
Parent terms: is a positive regulation of cell growth; is a positive regulation of developmental growth; is a regulation of dendrite extension
Regulates: positively regulates dendrite extension
